# Transcription factor: NHR

Organism: Caenorhabditis elegans
Source: WormCat

Genes (259):
nhr-46, nhr-219, nhr-117, nhr-252, nhr-165, nhr-241, nhr-6, nhr-85, nhr-103, nhr-63, nhr-204, nhr-126, nhr-188, nhr-61, nhr-72, nhr-125, nhr-112, nhr-76, nhr-148, nhr-101, nhr-147, nhr-35, nhr-26, nhr-193, nhr-264,
nhr-170, nhr-242, nhr-231, nhr-189, nhr-62, nhr-163, nhr-120, nhr-106, fax-1, nhr-36, nhr-28, nhr-183, nhr-268, nhr-146, nhr-179, nhr-9, nhr-31, nhr-110, nhr-214, nhr-2, nhr-19, nhr-32, nhr-84, nhr-212, nhr-43,
nhr-234, nhr-98, nhr-184, nhr-69, nhr-243, nhr-225, nhr-40, nhr-277, nhr-269, nhr-23, nhr-14, nhr-153, nhr-25, nhr-236, nhr-162, nhr-186, nhr-174, nhr-168, nhr-111, nhr-258, nhr-52, nhr-157, nhr-127, nhr-229, nhr-41,
nhr-209, nhr-118, nhr-238, nhr-90, nhr-251, nhr-97, nhr-248, nhr-137, nhr-182, nhr-95, nhr-11, nhr-196, nhr-143, nhr-178, nhr-164, nhr-256, nhr-1, nhr-221, nhr-155, nhr-271, nhr-223, nhr-109, hizr-1, nhr-213, nhr-21,
nhr-273, nhr-38, nhr-17, nhr-124, nhr-181, nhr-139, nhr-211, nhr-13, nhr-232, nhr-128, nhr-171, nhr-177, nhr-34, nhr-102, nhr-116, nhr-270, nhr-203, nhr-226, nhr-91, nhr-169, nhr-42, nhr-66, nhr-44, nhr-192, nhr-187,
nhr-81, nhr-87, nhr-80, nhr-58, nhr-175, nhr-265, nhr-228, nhr-105, nhr-150, nhr-283, nhr-176, nhr-275, dpr-1, nhr-140, nhr-7, nhr-154, nhr-77, nhr-119, nhr-247, nhr-4, nhr-67, nhr-254, nhr-208, nhr-197, nhr-51,
nhr-166, nhr-48, nhr-218, nhr-16, nhr-60, nhr-53, nhr-261, nhr-158, nhr-142, nhr-115, nhr-22, nhr-96, nhr-267, nhr-47, nhr-272, nhr-88, nhr-122, nhr-59, nhr-239, nhr-5, nhr-86, nhr-262, nhr-92, nhr-152, nhr-65,
nhr-180, nhr-50, nhr-205, nhr-18, nhr-290, nhr-79, nhr-173, nhr-149, nhr-121, nhr-104, nhr-260, nhr-12, nhr-131, nhr-286, nhr-210, nhr-159, nhr-206, nhr-68, nhr-133, nhr-20, nhr-281, nhr-113, nhr-255, sex-1, nhr-108,
nhr-55, nhr-156, nhr-217, nhr-257, nhr-216, nhr-74, nhr-276, nhr-202, nhr-161, nhr-172, nhr-114, nhr-132, nhr-70, nhr-37, nhr-237, nhr-227, nhr-138, nhr-56, nhr-71, nhr-233, nhr-100, nhr-89, nhr-199, nhr-145, nhr-274,
nhr-130, nhr-99, nhr-134, nhr-253, nhr-82, nhr-167, nhr-39, nhr-141, nhr-285, nhr-201, nhr-190, nhr-10, nhr-185, nhr-27, nhr-195, nhr-230, nhr-94, nhr-123, nhr-136, nhr-207, nhr-8, nhr-54, nhr-30, nhr-45, nhr-107,
nhr-135, nhr-15, nhr-222, nhr-73, nhr-78, nhr-245, nhr-129, nhr-198, nhr-64
